ATG10 (Saccharomyces cerevisiae): relations recorded in curated interaction databases

ATG10 interacts with ATG12 (IntAct/BioGRID) [PMID 10508157, 14690591]; ATG7 (IntAct/BioGRID) [PMID 10508157, 18719252, 22056771, 23142976]; LSM1 (BioGRID) [PMID 23222640].